GO term: histone reader activity
Species: Candida parapsilosis CDC317
Database: Gene Ontology annotations
Description: A chromatin adaptor activity that brings together a protein and a specific form of histone, either modified by a post-translational modification, or the unmodified form. Histone readers have roles in many processes, including in centromere function or in modulating the accessibility of cis-regulatory regions to the transcription machinery.
Identifier: GO:0140566
Synonyms: histone reader
Parent terms: is a chromatin-protein adaptor activity
Aspect: molecular function
Evidence codes: IEA electronic annotation

Genes annotated directly (1):
- BLM3 (Blm3p): enables, IEA
